Organism: Homo sapiens
Source: miEAA, GO Annotations indirect mature

microRNAs (174):
hsa-miR-4254, hsa-miR-615-3p, hsa-miR-4638-3p, hsa-miR-375-3p, hsa-miR-6852-5p, hsa-miR-3189-3p, hsa-miR-128-3p, hsa-miR-26b-5p, hsa-miR-6836-3p, hsa-miR-199a-3p, hsa-miR-6763-5p, hsa-miR-6072, hsa-miR-92a-3p, hsa-miR-3976, hsa-miR-330-5p, hsa-miR-6792-3p, hsa-miR-1825, hsa-miR-519e-5p, hsa-miR-663a, hsa-miR-219a-2-3p, hsa-miR-1193, hsa-miR-5689, hsa-miR-212-5p, hsa-miR-199a-5p, hsa-miR-4435,
hsa-miR-641, hsa-miR-122-5p, hsa-miR-3941, hsa-miR-218-5p, hsa-miR-432-5p, hsa-miR-143-5p, hsa-miR-3935, hsa-miR-3176, hsa-miR-4480, hsa-miR-3974, hsa-miR-103a-2-5p, hsa-miR-936, hsa-miR-3152-5p, hsa-miR-6818-5p, hsa-miR-505-5p, hsa-miR-545-5p, hsa-miR-1224-3p, hsa-miR-4722-5p, hsa-miR-1180-5p, hsa-miR-7114-3p, hsa-miR-6825-5p, hsa-miR-4667-5p, hsa-miR-3679-3p, hsa-miR-525-3p, hsa-miR-1908-5p,
hsa-miR-4802-3p, hsa-miR-5683, hsa-miR-1343-5p, hsa-miR-6790-3p, hsa-miR-4652-3p, hsa-miR-6856-5p, hsa-miR-6791-5p, hsa-miR-194-3p, hsa-miR-221-3p, hsa-miR-570-3p, hsa-miR-6787-5p, hsa-miR-192-5p, hsa-miR-541-5p, hsa-let-7b-5p, hsa-miR-551b-3p, hsa-miR-3925-3p, hsa-miR-8485, hsa-miR-551a, hsa-miR-5090, hsa-miR-8064, hsa-miR-576-3p, hsa-miR-4423-5p, hsa-miR-19b-1-5p, hsa-miR-6826-3p, hsa-miR-19a-5p,
hsa-miR-6819-3p, hsa-miR-636, hsa-miR-5196-3p, hsa-miR-1260b, hsa-miR-548s, hsa-miR-3652, hsa-miR-627-3p, hsa-miR-105-5p, hsa-miR-504-3p, hsa-miR-6728-3p, hsa-miR-30b-5p, hsa-miR-147a, hsa-miR-3135b, hsa-miR-19b-2-5p, hsa-miR-6769a-3p, hsa-miR-124-3p, hsa-miR-939-3p, hsa-miR-215-5p, hsa-miR-4793-5p, hsa-miR-4643, hsa-miR-3141, hsa-miR-6783-3p, hsa-miR-744-3p, hsa-miR-6865-3p, hsa-miR-199b-5p,
hsa-miR-4433a-5p, hsa-miR-3690, hsa-miR-6501-5p, hsa-miR-409-3p, hsa-miR-6821-3p, hsa-miR-4700-5p, hsa-miR-802, hsa-miR-222-5p, hsa-miR-7853-5p, hsa-miR-3143, hsa-miR-4667-3p, hsa-miR-331-3p, hsa-miR-29b-1-5p, hsa-miR-1343-3p, hsa-miR-873-5p, hsa-miR-4536-3p, hsa-miR-186-5p, hsa-miR-4292, hsa-miR-588, hsa-miR-4430, hsa-miR-744-5p, hsa-miR-543, hsa-miR-4691-5p, hsa-miR-6799-5p, hsa-miR-27a-5p,
hsa-miR-208a-5p, hsa-miR-605-3p, hsa-miR-192-3p, hsa-miR-1286, hsa-miR-6843-3p, hsa-miR-5187-5p, hsa-miR-6728-5p, hsa-miR-367-5p, hsa-miR-3175, hsa-miR-6877-3p, hsa-miR-3157-5p, hsa-miR-8089, hsa-miR-4539, hsa-miR-766-3p, hsa-miR-4642, hsa-miR-660-3p, hsa-miR-1267, hsa-miR-3187-3p, hsa-miR-3123, hsa-miR-6775-5p, hsa-miR-484, hsa-miR-3925-5p, hsa-miR-2392, hsa-miR-136-5p, hsa-miR-3129-5p,
hsa-miR-3944-5p, hsa-miR-4776-3p, hsa-miR-6742-3p, hsa-miR-208b-5p, hsa-miR-20a-3p, hsa-miR-6767-3p, hsa-miR-942-3p, hsa-miR-101-3p, hsa-miR-6891-3p, hsa-miR-515-5p, hsa-miR-199b-3p, hsa-miR-939-5p, hsa-miR-4701-5p, hsa-miR-6848-3p, hsa-miR-1260a, hsa-miR-3943, hsa-miR-4781-3p, hsa-miR-25-3p, hsa-miR-524-3p, hsa-miR-1225-3p, hsa-miR-3133, hsa-miR-3977, hsa-miR-3150a-3p, hsa-miR-6758-5p

microRNA set: synaptic vesicle docking (GO:0016081)
